# ICD10:H70

Organism: Homo sapiens
Source: DISEASES (Jensen lab), knowledge channel; confidence from 1 to 5

Genes annotated directly (1):
- DIABLO (diablo IAP-binding mitochondrial protein): confidence 4, UniProtKB-KW | confidence 5, MedlinePlus

Genes annotated directly: confidence 5, MedlinePlus | confidence 4, UniProtKB-KW (82):
- MARVELD2 (MARVEL domain containing 2)
- TECTA (tectorin alpha)
- CEACAM16 (CEA cell adhesion molecule 16, tectorial membrane component)
- COCH (cochlin)
- TNC (tenascin C)
- GRXCR1 (glutaredoxin and cysteine rich domain containing 1)
- ESRRB (estrogen related receptor beta)
- TRIOBP (TRIO and F-actin binding protein)
- MYH9 (myosin heavy chain 9)
- CLIC5 (CLIC family member 5)
- TPRN (taperin)
- TMC1 (transmembrane channel like 1)
- COL4A6 (collagen type IV alpha 6 chain)
- COL11A2 (collagen type XI alpha 2 chain)
- DCDC2 (doublecortin domain containing 2)
- OTOF (otoferlin)
- LHFPL5 (LHFPL tetraspan subfamily member 5)
- PJVK (pejvakin)
- SMPX (small muscle protein X-linked)
- STRC (stereocilin)
- TSPEAR (thrombospondin type laminin G domain and EAR repeats)
- CIB2 (calcium and integrin binding family member 2)
- GSDME (gasdermin E)
- CLDN14 (claudin 14)
- HGF (hepatocyte growth factor)
- ELMOD3 (ELMO domain containing 3)
- SLC26A5 (solute carrier family 26 member 5)
- NARS2 (asparaginyl-tRNA synthetase 2, mitochondrial)
- SLC26A4 (solute carrier family 26 member 4)
- LOXHD1 (lipoxygenase homology PLAT domains 1)
- MYO15A (myosin XVA)
- POU3F4 (POU class 3 homeobox 4)
- MET (MET proto-oncogene, receptor tyrosine kinase)
- OTOG (otogelin)
- TMPRSS3 (transmembrane serine protease 3)
- EYA4 (EYA transcriptional coactivator and phosphatase 4)
- PTPRQ (protein tyrosine phosphatase receptor type Q)
- PRPS1 (phosphoribosyl pyrophosphate synthetase 1)
- EPS8 (EGFR pathway substrate 8, signaling adaptor)
- MYO3A (myosin IIIA)
- GJB2 (gap junction protein beta 2)
- CCDC50 (coiled-coil domain containing 50)
- MSRB3 (methionine sulfoxide reductase B3)
- RIPOR2 (RHO family interacting cell polarization regulator 2)
- MT-CO1 (mitochondrially encoded cytochrome c oxidase I)
- GRHL2 (grainyhead like transcription factor 2)
- CABP2 (calcium binding protein 2)
- GRXCR2 (glutaredoxin and cysteine rich domain containing 2)
- CRYM (crystallin mu)
- GJB3 (gap junction protein beta 3)
- WFS1 (wolframin ER transmembrane glycoprotein)
- RDX (radixin)
- OTOGL (otogelin like)
- CDH23 (cadherin related 23)
- SERPINB6 (serpin family B member 6)
- GJB6 (gap junction protein beta 6)
- P2RX2 (purinergic receptor P2X 2)
- SYNE4 (spectrin repeat containing nuclear envelope family member 4)
- MYO7A (myosin VIIA)
- ESPN (espin)
- TMEM132E (transmembrane protein 132E)
- PNPT1 (polyribonucleotide nucleotidyltransferase 1)
- KARS1 (lysyl-tRNA synthetase 1)
- PCDH15 (protocadherin related 15)
- ACTG1 (actin gamma 1)
- ADCY1 (adenylate cyclase 1)
- MYO6 (myosin VI)
- SLC17A8 (solute carrier family 17 member 8)
- USH1C (USH1 protein network component harmonin)
- TBC1D24 (TBC1 domain family member 24)
- DIAPH1 (diaphanous related formin 1)
- HOMER2 (homer scaffold protein 2)
- POU4F3 (POU class 4 homeobox 3)
- ILDR1 (immunoglobulin like domain containing receptor 1)
- WHRN (whirlin)
- OSBPL2 (oxysterol binding protein like 2)
- MYH14 (myosin heavy chain 14)
- BDP1 (BDP1 general transcription factor IIIB subunit)
- TMIE (transmembrane inner ear)
- LRTOMT (leucine rich transmembrane and O-methyltransferase domain containing)
- OTOA (otoancorin)
- KCNQ4 (potassium voltage-gated channel subfamily Q member 4)

Genes annotated directly: confidence 4, UniProtKB-KW (52):
- GPR156 (G protein-coupled receptor 156)
- TMEM43 (transmembrane protein 43)
- WBP2 (WW domain binding protein 2)
- PDZD7 (PDZ domain containing 7)
- ABCC1 (ATP binding cassette subfamily C member 1 (ABCC1 blood group))
- TRRAP (transformation/transcription domain associated protein)
- MPZL2 (myelin protein zero like 2)
- TRMU (tRNA mitochondrial 2-thiouridylase)
- ATOH1 (atonal bHLH transcription factor 1)
- AFG2B (AAA ATPase AFG2B)
- SCD5 (stearoyl-CoA desaturase 5)
- PLS1 (plastin 1)
- USP48 (ubiquitin specific peptidase 48)
- PKHD1L1 (PKHD1 like 1)
- MAP1B (microtubule associated protein 1B)
- LMX1A (LIM homeobox transcription factor 1 alpha)
- CLDN9 (claudin 9)
- COL11A1 (collagen type XI alpha 1 chain)
- EPS8L2 (EPS8 signaling adaptor L2)
- ROR1 (ROR family WNT receptor 1)
- PDE1C (phosphodiesterase 1C)
- MINAR2 (membrane integral NOTCH2 associated receptor 2)
- CD164 (CD164 molecule)
- KITLG (KIT ligand)
- SPNS2 (SPNS lysolipid transporter 2, sphingosine-1-phosphate)
- PI4KB (phosphatidylinositol 4-kinase beta)
- ESRP1 (epithelial splicing regulatory protein 1)
- MCM2 (minichromosome maintenance complex component 2)
- NLRP3 (NLR family pyrin domain containing 3)
- SLC12A2 (solute carrier family 12 member 2)
- GREB1L (GREB1 like retinoic acid receptor coactivator)
- DIAPH3 (diaphanous related formin 3)
- TMTC4 (transmembrane O-mannosyltransferase targeting cadherins 4)
- ATP11A (ATPase phospholipid transporting 11A)
- ATP2B2 (ATPase plasma membrane Ca2+ transporting 2)
- CLRN2 (clarin 2)
- STX4 (syntaxin 4)
- SIX1 (SIX homeobox 1)
- TBL1Y (transducin beta like 1 Y-linked)
- DMXL2 (Dmx like 2)
- S1PR2 (sphingosine-1-phosphate receptor 2)
- PPIP5K2 (diphosphoinositol pentakisphosphate kinase 2)
- CDC14A (cell division cycle 14A)
- SLC44A4 (solute carrier family 44 member 4)
- GAB1 (GRB2 associated binding protein 1)
- MYO1F (myosin IF)
- REST (RE1 silencing transcription factor)
- EPHA10 (EPH receptor A10)
- GAS2 (growth arrest specific 2)
- THOC1 (THO complex subunit 1)
- GRAP (GRB2 related adaptor protein)
- GDF6 (growth differentiation factor 6)

Genes annotated directly: confidence 5, MedlinePlus (8):
BSND, DSPP, GIPC3, GPSM2, hsa-miR-96-5p, MT-RNR1, MT-TS1, TJP2
